Gene set: BT474
Species: Homo sapiens
Database: Harmonizome dataset Achilles Cell Line Gene Essentiality Profiles
Set type: cell line
Association: gene-cell line associations by sensitivity of cell line to gene knockdown
Measurement: relative cell proliferation

Increased fitness (261):
SLC39A1, TRIP10, CLXN, DLK2, HIBADH, RANBP9, HSD17B11, MTHFD1L, CNTF, KIF20A, PZP, OCM, CDKN1C, FPGS, BCL9L, ILF2, CNNM4, DNTT, SMG6, SLC9A8, PRCC, VCP, PTENP1, RAB21, LMO4,
FBLN1, RLF, NGF, FURIN, PAX9, TSSK3, BIRC8, U2SURP, RNASE8, OR8S1, TLX1, OPN5, ELMO2, ETV7, PFKFB3, PTEN, RAP1B, INPP5K, SLC2A4, MT3, ADAM17, CDKL3, ESRRA, ARFGAP3, FAU,
HLX, FUBP3, EPS8, GFOD2, PIK3R5, MAP4K3, AGPAT3, SP7, CRMP1, ANAPC2, MLKL, ARID1B, IKZF5, EPAS1, STX1B, ATF7, PADI3, AMY2B, PRKD1, ZFP91-CNTF, IRF2BP2, KCNJ8, CETP, RGS11, ZNF621,
HSDL2, LILRA3, SLC35E4, IKZF2, OSTM1, SPRED2, RAB35, ZFP36L1, RABEP1, CDX4, ZKSCAN4, TCEA1, PLXNC1, GUCY1B2, RARS2, MCTS1, SLC26A11, TPK1, SCNN1G, EGLN2, PDCD6IP, METTL4, FBXO9, FOSL2, CDK18,
NFATC3, SNRPE, NT5M, TRAF1, SPINK2, AMY2A, VAMP7, KCTD3, SFXN2, MATN3, EBAG9, MAPK9, DERA, GPR135, OR56B1, ADH1B, KRR1, WEE1, RGS17, PDIK1L, SLC30A8, EYS, SLC7A10, SCN2A, IL17RC,
NES, GATA6, CLCA4, FMNL1, ALG1, MAP2K6, HACL1, APOO, DYRK1B, RAB5B, IDH2, ZNF793, RASL10B, F2RL1, PSMD3, CUL9, TRPM5, HNRNPH3, FUS, PDHA1, NPTXR, SLC31A1, EFNB2, MFN1, RMC1,
ZNF775, SLC35A4, FCRLA, PIK3CB, CBLB, CREG1, ZNF766, MEF2A, SLCO4A1, WIF1, MGAT4C, FN3K, RGS1, SLC10A3, BIRC6, PDE11A, RNF20, STS, CTDNEP1, PARP6, H2BC3, MBOAT7, PPP2R5A, CSE1L, EIF2AK3,
TSC1, PEBP1, CD300C, SLC30A7, MYL4, PCSK4, WNT4, DDX5, ZNF628, EMD, FZD4, POLR3B, FCGR2C, MAB21L2, HMSD, PRTN3, PHF1, NECTIN4, ABCC5, AKAP8, PPA1, SLC10A1, SLC4A1, RNF183, ABCD3,
ABCA5, PRF1, SLC10A4, RAB33A, LPP, FOXR1, HSD11B1L, VN1R1, SSX8P, F3, TMPRSS11B, ACO1, LIN52, UGT1A4, RETSAT, AGTR1, PNPLA6, PCDHA4, LMNB1, CETN3, KIF1B, SLC22A7, TUFT1, SLCO2A1, SSH3,
ADNP, SLC15A4, MICA, SSX6P, ADGRE1, PLCB3, CDC5L, OPN4, COBL, CD1C, CPA4, DECR1, IFNGR1, BAZ2B, ADGRG6, UBR1, TBL3, HCAR2, SLC25A18, PSMD5, HNRNPA1L2, SOCS4, SUPT16H, KRTAP5-2, MOB3A,
MOGAT1, SLC6A8, SCN1A, ADAM29, TASP1, OR52L1, IRF2BP1, ENPP3, TBC1D25, RHAG, LIG3

Decreased fitness (304):
MMP25, PRG2, BGLAP, PMF1-BGLAP, DPRX, RAB23, SP1, IFNA16, GRSF1, BEGAIN, AKT1, TUBA3C, FYN, ZNF345, SRGAP3, ZIK1, ERBB3, TOP1, POLN, TFAP2C, GTF2A1, GFPT2, CHD8, GTF3C1, G3BP2,
TBX3, MAP3K12, RHEB, CIAO1, PFN1, GTF2A2, SRRM2, NR1H4, CAPN2, SUPV3L1, VARS1, GRHL2, INTS4P2, ADRA1B, DHX9, CCND1, INTS4, ELL, EHMT1, RHOA, INTS6, SYT7, ADCK1, INTS4P1, SNRPD2,
UCHL3, SLC30A9, DPEP2, TRIR, NCBP1, EIF2S2, SRM, ZNF702P, MICAL2, ACSM1, GTF2F1, BAAT, LIMK2, ZNF579, IP6K3, PPP1R15B, SGK1, ALDH3B2, CAPZB, BRI3, REXO2, UBE2J1, MTOR, TK1, SPDEF,
TEAD2, GTF3C3, RPGRIP1, TUBB, PDHA2, SET, SNAPIN, SEC62, NDUFV2, LOC100508408, CXCL1, CDC37, PIK3CA, ZNF556, CARS1, CCL8, ZFX, BPTF, RING1, YBX1, CCNE2, XAB2, INSM2, PSMD13, ZBTB45,
TSPAN17, PRDM10, LAMP1, NUP98, POR, PTDSS1, SLC3A2, CDC34, ABCC11, WNK1, SEC13, PRKAR1A, TBP, RPS13, CPSF1, LRPPRC, PTPRCAP, SLC39A4, RPSA2, PRRG4, DDR2, OR7C2, DLG5, ZNF611, GPSM1,
SRSF7, USP39, ASRGL1, TAS2R38, GALE, KAT2A, AHCY, GNE, TNFRSF8, TLE3, ZNF490, WDR54, SKAP1, OVOL1, NEUROG2, DHX30, UBE2R2, SLC25A3, TSG101, RREB1, WDR33, TDRD9, AWAT2, PA2G4, RPS6KB1,
PSEN2, NECAB2, NDUFS7, HADHB, C1orf87, ZNF860, FOXA1, CPSF2, RUVBL2, ATP8A2, PCDHGA10, EWSR1, RPS14, RPSA, CNGB3, ZNF57, TGFBR3, ERBIN, CPB1, HMGXB4, DHX29, PSMA6, EIF3E, SUOX, THOC7,
DSCAML1, SNRPG, LHB, RNF181, POM121C, POP7, RPSAP9, NDUFS1, RPS19, ARHGEF25, MYC, PHKB, AKT2, CDC25B, SMPDL3B, SEPHS1, AKAP14, KLF15, ABLIM1, P2RY13, PDPK1, RPL23A, COX7C, APPBP2, SYT10,
KDM1A, CSTB, MMP2, ARHGEF4, CPSF3, CLEC4D, SMC2, RPS27A, SRP19, AMELX, PRDM16, MMD2, KLHL4, YPEL2, UROD, RARB, TRIM63, GPX4, MMP8, THOP1, PRSS48, ZNF22, IFNA6, PSMC3, ZNF432,
TFCP2L1, BCAP29, ATP6V0E2, KLF13, HNRNPC, USP17L5, CAPN11, DDX18, AEBP1, DHX8, ATM, ZNF148, ARID3A, CD8B, PNPLA5, H2AC20, MRPS21, TRPV5, SMAD4, ZNF454, CTDSP1, HGS, SMARCE1, OR2J2, EME1,
ADRA2A, LARS1, RALBP1, RPL5, RTP1, MS4A6E, RTEL1-TNFRSF6B, NUP54, MED4, NFX1, BRD4, MRPL38, TEC, CCL21, PSMB2, POFUT4, POM121, DDX49, KARS1, DLAT, DDX17, RAB11FIP5, FIP1L1, SLC13A3, GUSBP1,
TAF13, PDSS1, RBM8A, IMMP1L, RBM22, MED12, SF3B4, NUP58, P3H1, TNFAIP8L2-SCNM1, CLIP1, INTS3, OR4K17, CAP2, RPS6, VHL, UQCRC1, KISS1, OR2L13, PBX1, CYP2W1, PTGS1, HSPE1-MOB4, MYEF2, MET,
CBLIF, L3MBTL4, USP17L4, ZFHX3
